Organism: Canis lupus familiaris
Source: Gene Ontology annotations
Aspect: biological process
Evidence codes: IEA electronic annotation

Genes annotated directly (2):
- USP30 (ubiquitin specific peptidase 30): involved in, IEA
- OTUD3 (OTU deubiquitinase 3): involved in, IEA

GO term: protein K6-linked deubiquitination
A protein deubiquitination process in which a K6-linked ubiquitin chain, i.e. a polymer of ubiquitin formed by linkages between lysine residues at position 6 of the ubiquitin monomers, is removed from a protein.
Identifier: GO:0044313
Parent terms: is a protein deubiquitination
